hippocampal mossy fiber to CA3 synapse
Homo sapiens, Gene Ontology annotations

One of the giant synapses that form between the mossy fiber axons of dentate gyrus granule cells and the large complex spines of CA3 pyramidal cells. It consists of a giant bouton known as the mossy fiber expansion, synapsed to the complex, multiheaded spine (thorny excresence) of a CA3 pyramidal cell.

Identifier: GO:0098686
Parent terms: is a neuron to neuron synapse
Aspect: cellular component
Evidence codes: IDA direct assay; IEA electronic annotation; ISS sequence or structural similarity

Genes annotated directly (2):
- SLC39A3 (solute carrier family 39 member 3): located in, ISS; IEA
- PDYN (prodynorphin): is active in, IDA PMID:10098940

Genes annotated directly: is active in, IEA (40):
P2RX3 CTNNA2 SLC30A3 EPHB2 CALCA IGSF8 SLC16A7 SYT12 GNAI2 GRIN2D SYT9 CALB1 GRIK4 SYT7 PRKAR1B ADCY1 RAPGEF4 C9orf72 ROGDI C1QL2 SLC6A9 YWHAZ AKAP7 NAPEPLD NECTIN1
CAPZB LRRTM2 GRIK2 EFNB3 CACNG2 GPER1 C1QL3 GRIK5 LNX1 NECTIN3 BDNF SYT1 EPHA7 BACE1 PPP3R1
